# histone acetyltransferase complex

Organism: Rattus norvegicus
Source: Gene Ontology annotations
Aspect: cellular component
Evidence codes: IBA biological aspect of ancestor; IEA electronic annotation; ISO sequence orthology; ISS sequence or structural similarity

A protein complex that possesses histone acetyltransferase activity.

Genes annotated directly (4):
- Kansl1l (KAT8 regulatory NSL complex subunit 1-like): part of, IEA
- Ing4 (inhibitor of growth family, member 4): part of, IBA; IEA; ISO
- Crebbp (CREB binding lysine acetyltransferase): part of, IEA; IBA; ISO
- Kansl2 (KAT8 regulatory NSL complex subunit 2): part of, IEA; ISS; ISO

Genes annotated directly: part of, IEA; ISO (9):
- Ep300 (EP300 lysine acetyltransferase)
- Phf20 (PHD finger protein 20)
- Brpf1 (bromodomain and PHD finger containing, 1)
- Kat2b (lysine acetyltransferase 2B)
- Kat2a (lysine acetyltransferase 2A)
- Ing5 (inhibitor of growth family, member 5)
- Brpf3 (bromodomain and PHD finger containing, 3)
- Meaf6 (MYST/Esa1-associated factor 6)
- Kansl1 (KAT8 regulatory NSL complex subunit 1)

Genes annotated directly: part of, ISS; ISO (5):
Kat8 Wdr5 Kat7 Kansl3 Ogt

Genes annotated directly: part of, ISO (5):
Hcfc1 Jade1 Jade2 Jade3 Mcrs1

Further genes annotated to more specific terms (66):
Actb Actbl2 Actg1 Actg1l1 Actl6a Actl6b Atf2 Atxn7l3 Brd1 Brd8 Dmap1 Dr1 ENSRNOG00000068380 Eny2 Ep400 Epc1 Epc2 Epc2l1 Ing3 Kat14 Kat5 Kat6a Kat6b LOC102552318 Map3k7
Mbip Mbtd1 Morf4l1 Morf4l2 Mrgbp Msl1 Msl2 Msl3 Msl3l2 Phf20l1 Pole3 Pole4 Ruvbl1 Ruvbl2 Sgf29 Supt20h Supt20hl1 Supt20hl2 Supt3h Supt7l Tada1 Tada2a Tada2b Tada3 Taf10
Taf12 Taf2 Taf4 Taf5 Taf5l1 Taf6 Taf6l Taf7 Taf9 Taf9b Trrap Usp22 Vps72 Yeats2 Yeats4 Zzz3

Identifier: GO:0000123
Synonyms: histone acetylase complex
Parent terms: is a protein acetyltransferase complex; part of chromatin
Child terms with annotated genes: SAGA-type complex (37); H3 histone acetyltransferase complex (8); H4 histone acetyltransferase complex (42)
